Organism: Rattus norvegicus
Source: miRecords validated targets

Validated targets (3):
- Myc (MYC proto-oncogene, bHLH transcription factor): PMID 17942906
- Hmox1 (heme oxygenase 1): PMID 18258830
- Vim (vimentin): PMID 18258830

microRNA: rno-let-7a
